Bcl2l13
Mus musculus, miEAA, NPInter mature

microRNAs (5):
mmu-miR-146a-5p, mmu-miR-146b-3p, mmu-miR-182-5p, mmu-miR-875-3p, mmu-miR-96-5p
